# everted embryonic neuroepithelium

Organism: Mus musculus
Source: Mouse Genome Informatics, Mammalian Phenotype annotations of single-gene genotypes

an inside-out appearance of the embryonic neuroepithelium characteristic of defective primary neurulation resulting from failure of neural fold elevation; everted neural folds assume a convex instead of a concave morphology and fail to bend toward each other and fuse at the dorsal midline leading to exencephaly

Genes whose perturbation gives this phenotype (5):
- Grhl2 (grainyhead like transcription factor 2): Grhl2<Gt(E115B04)Wrst>/Grhl2<Gt(E115B04)Wrst> PMID:20978075; Grhl2<Gt(RRU622)Byg>/Grhl2<Gt(RRU622)Byg> PMID:20978075
- Hes1 (hes family bHLH transcription factor 1): Hes1<tm1Fgu>/Hes1<tm1Fgu> PMID:8543157
- Lmo4 (LIM domain only 4): Lmo4<tm1.1Gng>/Lmo4<tm1.1Gng> PMID:15691703
- Scube1 (signal peptide, CUB domain, EGF-like 1): Scube1<tm1Rbya>/Scube1<tm1Rbya> PMID:18303018
- Trim71 (tripartite motif-containing 71): Trim71<Gt(XA144)Byg>/Trim71<Gt(XA144)Byg> PMID:19098426

Identifier: MP:0012686
Synonyms: embryonic neuroepithelium eversion; everted embryonic neural ectoderm; everted embryonic neuroectoderm; everted neural folds; neural fold eversion
Parent terms: is a abnormal embryonic neuroepithelium morphology
